ARNT (aryl hydrocarbon receptor nuclear translocator)
Homo sapiens, ChEA3 tissue library, all tissues

Content: genes co-expressed with the factor in samples of this tissue

Co-expressed genes (300):
TRBV10-2, RP11-759F5.1, XCL2, DDX60, KRT89P, UTS2, MED8, MFSD6, STAP1, LYPLA1P3, CPSF3, GZMB, TNFRSF9, RP11-277P12.6, LAG3, HMGB1P17, INTS13, RP11-312J18.3, NTRK1, CSTF2, FUT8, RRP1B, SNUPN, TCHP, RP4-742C19.12,
TACC1, XCL1, KLRC3, TTLL4, SF3A1, TCTN3, R3HCC1, NFATC3, ST13P2, FAM238A, PECAM1, LEF1, WDR75, TNFAIP8, AATF, GPD2, TMEM223, TNIP3, RP11-241J12.3, TRAV38-2DV8, MED18, UTP15, NTN5, SF3B3, TTF1,
SNX5P1, ARRDC2, PHB1P7, BIRC3, HDC, FAM231D, VN1R110P, ATIC, CLC, NCR3, NIPBL, BECN1, USP9YP3, TRGV4, RP11-44N17.1, KRT18P41, ATXN1, ATG7, AKIP1, DHX33, MAP2K3, SLC25A15, EEF1A1P21, TMX4, RPS10-NUDT3,
MAP3K1, RAP1A, AC013439.4, YWHAZP7, STAMBPL1, TLDC2, PSMC1P2, DNM1P46, FMNL3, CD3D, VPS37A, CD53, AC241377.1, INIP, TRGV9, FARSA, RP13-104F24.3, SEPTIN7P3, RP13-104F24.1, RP11-145E5.5, FTCDNL1, WWP1, SPMIP11, RP11-1396O13.2, SWI5,
RAP1AP, CHCHD2P11, DEGS1, RP11-626A5.2, NPIPA5, AP000347.2, RASGRP1, CTAGE7P, SNRPEP10, PCED1B, TRAV8-2, CH17-60O17.11, IGHVII-44-2D, ELOVL5, HSPA9P1, AC244489.1, DADB-127H9.10, RP11-9L18.2, AC109829.2, ANAPC4, DPP8, DENND2D, POM121, ST13P3, CREM,
GTF3C3, AL137860.1, TENT5A, CPA3, RP11-927P21.5, GAPDHP42, ST13P18, ANKRD55, CWC22, ELP6, MAP7D3, RP11-79L9.2, INSL6, ATP5MGP4, CNOT2, IAH1, RP11-810P12.1, EVI2B, RPL23AP51, ZFP92, TRPC2, MIA2, MS4A2, RPF2P1, DUTP2,
CLEC4M, RP11-111F16.2, AC066615.1, TRAV22, PSMC1P9, EIF3EP2, GNRHR2P1, ZDHHC24, RMDN3, SMARCA2, MOB3A, HIVEP3, TRAV9-2, ST13P4, RP11-33E24.3, SLC9B2, RP5-1056L3.3, RABEP2, AC083873.4, RP11-550F7.1, PDE4A, RPL23AP6, PSMC1P1, SLIRP-OT1, RP11-446E24.4,
DELE1, RP11-707G14.8, IL12RB1, ZNF786, CD96, PARGP1, RP11-235E17.5, TPM3P9, FAM133DP, NEMP2, TRGC2, RP11-328C8.2, PEX11G, NPIPA7, PLEKHA2, DUX4L9, PTGIS, RAB35, JAKMIP1, YWHAQP5, RP11-318G8.2, RP3-445O10.1, SRGN, SUSD6, DNAJC13,
MTND2P8, RP11-117N2.2, F8, LRRC8C, KLRC4-KLRK1, UBBP5, ABHD14B, MTND5P12, CYB5R5, KLHL8, SERGEF, MTCO1P24, SAMD7, BRAP, PHKG1, IL2RG, BUB3P1, TASOR, AC241585.1, RNF20, ZSCAN30, IBTK, TAF1A, AC008810.1, AL135745.1,
AP4S1, CD46, RPL23P10, SPRYD3, IRF2, ARL1, CIAO2AP2, SLC22A11, DHFR2, ZDHHC16, CH17-472G23.2, KLRC1, RP11-876N24.1, EPG5, ZNF277, TPI1P3, PRRC2B, NPM1P41, AC079807.1, SRP9P1, CTBS, SUMO2P4, CTAGE9, PRPF40B, TSHZ1,
RP11-874G11.1, DAMA-236L13.20, IRF2BP2, TNFRSF1B, PHB1P9, MBNL1, NPIPA8, ENO1P1, MSL2, PSMC1P3, OR7E128P, ETF1P1, PRF1, RPS2P52, SCP2, RP11-15G8.1, RP11-718B12.5, MPV17L2, RBM44, RP11-288C17.1, RP11-439L8.2, RP11-437B10.1, ETF1, TGFBRAP1, MTND5P9,
RP4-592A1.2, RP11-274E7.2, ZBTB37, CLEC1A, RAB27A, ACTBP9, PYROXD2, RHOXF1P1, AC063976.7, HSP90AA6P, RABEPK, MRPS18A, ABC13-47656900H15.1, RP11-466F5.6, MTND2P5, RP11-781E19.1, NPM1P45, TXNDC9, NFIL3, RP11-79P5.10, SLC25A33, RP11-624J6.2, NPAP1P2, RP11-509M23.1, MAGEB10
